microRNA set: NONHSAG009994
Species: Homo sapiens
Database: miEAA, NPInter mature

microRNAs (5):
hsa-miR-302d-3p, hsa-miR-9-5p, hsa-miR-373-3p, hsa-miR-190b-5p, hsa-miR-190a-5p
